GO term: thromboxane receptor activity
Species: Homo sapiens
Database: Gene Ontology annotations
Description: Combining with a thromboxane (TXA) to initiate a change in cell activity.
Identifier: GO:0004960
Synonyms: TXA receptor activity
Parent terms: is a prostanoid receptor activity
Child terms with annotated genes: thromboxane A2 receptor activity (1)
Aspect: molecular function
Evidence codes: IEA electronic annotation

Genes annotated directly (1):
- TBXA2R (thromboxane A2 receptor): enables, IEA
